filamentous growth: absent (ethanol)
Saccharomyces cerevisiae S288C, Saccharomyces Genome Database phenotype annotations

Parent terms: is a filamentous growth: absent

Genes whose perturbation gives this phenotype (2):
- STE12 (homeodomain family transcription factor STE12): null, homozygous diploid, nitrogen starvation medium (SLAD), blocks ethanol-induced hyperfilamentation PMID:10637301
- TEC1 (Tec1p): null, homozygous diploid, nitrogen starvation medium (SLAD), blocks ethanol-induced hyperfilamentation PMID:10637301
